# 3-methylglutaconic aciduria type 7a

Organism: Homo sapiens
Source: Alliance of Genome Resources disease annotations
Evidence codes: IAGP association of genotype and phenotype

A 3-methylglutaconic aciduria that is characterized primarily by increased levels of 3-methylglutaconic acid (3-MGA) associated with variable neurologic deficits and neutropenia and that has material basis in heterozygous dominant-negative mutation in the CLPB gene on chromosome 11q13.4.

Associated genes (1):
- CLPB (ClpB family mitochondrial disaggregase): implicated, IAGP

Identifier: DOID:0081133
Synonyms: 3-methylglutaconic aciduria, type VIIA; 3-methylglutaconic aciduria type VIIA, autosomal dominant; MGCA7A
Parent terms: is a autosomal dominant disease; is a 3-methylglutaconic aciduria type 7
